# cytoplasmic translation

Organism: Homo sapiens
Source: miEAA, miRPathDB GO Biological process mature

microRNAs (10):
- hsa-miR-92a-3p
- hsa-miR-149-5p
- hsa-miR-652-3p
- hsa-miR-186-5p
- hsa-miR-744-5p
- hsa-miR-425-5p
- hsa-miR-615-3p
- hsa-miR-100-5p
- hsa-miR-155-5p
- hsa-miR-16-5p
